Organism: Homo sapiens
Source: miEAA, miRTarBase mature

microRNAs (67):
- hsa-miR-106a-5p
- hsa-miR-106b-5p
- hsa-miR-122-5p
- hsa-miR-1298-3p
- hsa-miR-1304-5p
- hsa-miR-130a-5p
- hsa-miR-142-5p
- hsa-miR-16-5p
- hsa-miR-17-5p
- hsa-miR-181a-5p
- hsa-miR-181b-5p
- hsa-miR-181c-5p
- hsa-miR-181d-5p
- hsa-miR-1827
- hsa-miR-193a-5p
- hsa-miR-20a-5p
- hsa-miR-20b-5p
- hsa-miR-21-5p
- hsa-miR-23a-3p
- hsa-miR-23b-3p
- hsa-miR-23c
- hsa-miR-302a-3p
- hsa-miR-302b-3p
- hsa-miR-302c-3p
- hsa-miR-302d-3p
- hsa-miR-302e
- hsa-miR-31-3p
- hsa-miR-3126-3p
- hsa-miR-340-5p
- hsa-miR-3609
- hsa-miR-372-3p
- hsa-miR-373-3p
- hsa-miR-378j
- hsa-miR-3943
- hsa-miR-4262
- hsa-miR-4323
- hsa-miR-4698
- hsa-miR-4712-3p
- hsa-miR-4756-3p
- hsa-miR-4758-3p
- hsa-miR-4766-5p
- hsa-miR-4782-5p
- hsa-miR-4796-3p
- hsa-miR-4802-5p
- hsa-miR-504-3p
- hsa-miR-519d-3p
- hsa-miR-520a-3p
- hsa-miR-520b-3p
- hsa-miR-520c-3p
- hsa-miR-520d-3p
- hsa-miR-520e-3p
- hsa-miR-526b-3p
- hsa-miR-539-5p
- hsa-miR-543
- hsa-miR-548ah-5p
- hsa-miR-548n
- hsa-miR-5580-3p
- hsa-miR-5590-3p
- hsa-miR-562
- hsa-miR-5706
- hsa-miR-6509-5p
- hsa-miR-6514-5p
- hsa-miR-6765-5p
- hsa-miR-6769a-3p
- hsa-miR-6839-5p
- hsa-miR-8063
- hsa-miR-93-5p

microRNA set: PTPDC1
